Set: HP_RESPIRATORY_INSUFFICIENCY
Species: Homo sapiens
Database: MSigDB 2026.2.Hs, Human Phenotype Ontology
Description: Respiratory insufficiency
Exact source: HP:0002093

Members (704):
SF3B4, SPAG1, IFT172, COL6A2, CFL2, DNM2, SLC25A1, GLE1, JPH1, NDUFB8, MPZ, AGTPBP1, GAS2L2, TEFM, HPDL, PTH1R, INPP5K, PLPBP, DAW1, PEX26, SURF1, NPHS1, GNB2, NDUFS8, MUSK,
GLS, SMN1, COL1A2, CFAP74, NDUFA1, TMEM70, LBX1, PEX12, UGGT1, SNRPB, PRUNE1, SLC26A2, DDX3X, RFT1, DNAAF3, PRPS1, TRMT10C, TRIP4, HMBS, MYH7, FOXRED1, GALC, AHCY, COX6B1, FGFR1,
SUCLG1, SYNE2, UNC93B1, YARS2, ADPRS, PSMD12, RNF168, POLR1D, PTCD3, GAA, FASTKD5, COL6A3, JUP, WT1, RSPH9, RSPH3, SQSTM1, HMOX1, KLHL41, PKHD1, PLEKHG5, SLC52A3, MAP3K20, FASTKD2, SEL1L,
MYO1H, TRIM2, SBF2, RMRP, BLM, SCO2, EIF4A3, ASAH1, HTRA2, ADGRG6, SPTLC1, DYNC2I2, PRDM13, CLCF1, KBTBD13, PHOX2B, CHAT, DYNC2LI1, BDNF, PFN1, RPGR, CHD7, CCBE1, TAMM41, AGTR1,
COX6A2, NDUFA9, SCO1, FLAD1, COG7, FIG4, RNU5B-1, SON, MYBPC1, MT-TT, RNU6ATAC, DYNC2I1, STIM1, MYH3, VCP, INPPL1, IFIH1, AEBP1, MB, GALK1, GSC, PLCB4, SUCLA2, AAAS, ACADVL,
TPM2, TUBA1A, KIF21A, POLG, STRA6, FREM2, GLA, DUX4, ATXN1, GCSH, DNAI1, NDUFA10, FGF4, CLCN6, KARS1, MCCC2, UFM1, SCN4A, COQ4, GATA2, DRC1, NDUFAF5, LRRC56, NDUFS6, NEK8,
TAF15, BAG3, NDUFS1, TRAPPC11, NEK1, MCIDAS, LARGE1, HYMAI, RTL1, CHRNG, DYSF, TBCD, OAS1, STK36, REN, FKRP, GGPS1, MDGA2, BIN1, CYP27A1, NRAS, BMPER, NME5, POMT2, NUP88,
EXOSC3, SLC25A46, PEX14, EDN3, CHRND, NDUFB3, SYT2, CISD2, CCDC39, NDUFS7, MESP2, LRPPRC, DNAJC21, TACO1, DRC2, MAP2K1, ODAD2, NSF, CCNO, TSC2, BRWD1, FCSK, HCCS, MLYCD, RYR1,
ACE, RMND1, NUP214, EPG5, UBQLN2, COA8, PEX1, KCNJ10, EXOSC8, HSPG2, PAX7, PLCB3, GPC3, FBLN5, BSCL2, IFT140, ARSL, MTM1, SLC34A2, ALG8, LAMA2, NHEJ1, ASCC1, CD4, DLK1,
ACVR1, AMOTL1, MYO9A, TBX6, DOK7, TSPYL1, PDCD1, HADHA, OPTN, VARS2, SMPD1, ALDH7A1, GLT8D1, ERBB3, PEX13, TOR1A, MYH11, KLHL40, CACHD1, CSPP1, FAM20C, USP18, DAG1, NDUFB11, LBR,
EFEMP2, PEX3, MED16, NDUFAF3, AHDC1, PRKCSH, RALGAPA1, POMT1, FLNA, POLG2, CUL7, DNAAF19, SLC25A26, PEX10, MICOS13, ODAD1, ATP8B1, SOD1, CPT2, ACTN2, MT-TL2, DNAH7, SMAD4, ALG1, WDR19,
MYPN, TIMMDC1, COLQ, MTTP, COQ9, NDUFS4, PTPN22, DNAH5, MECP2, JKAMP, FDXR, FRG1, CDC6, GMPPA, NDUFAF2, CNTNAP1, GNPTAB, MEG3, DAO, RSPH4A, MYF6, ZMYND10, ORC1, RNH1, DMRT2,
WFDC2, MYOT, CHD6, SOX9, CCDC40, HES7, DES, NEFH, CFAP410, MT-ND3, PEX5, ABCB4, NDUFS3, ATAD1, STAT2, LTBP3, GFPT1, NUP188, KAT6A, LGI1, NKX2-1, GOSR2, ADAMTS3, CLXN, NFASC,
NDUFAF8, KIF22, CPOX, FGFR3, ABCD3, TLR3, SLC6A5, FOXJ1, VAPB, DNAH9, LAMB2, NDUFV2, FKBP10, SMPX, COL11A2, PIK3CA, INPP4A, TARDBP, TRMU, MATR3, CHMP2B, HMGCR, KIAA0753, OCRL, DHRSX,
CCNF, DUX4L1, TMEM126B, DPAGT1, PEX16, TRAF7, DPYD, NDUFS2, AFF3, DOCK11, AMT, ORC4, SLC6A9, VRK1, SCYL2, SMPD4, SFTPC, HNRNPA2B1, MEGF10, TMEM43, ATXN2, SLC18A3, IRF4, LRP5, TTN,
MORC2, NDUFA6, CDC45, B3GALT6, FUS, CLPB, CRYAB, NPHP3, HSPB8, FAT4, DNAAF4, RIPPLY2, COL1A1, TPI1, LMOD3, COL6A1, CRLF1, GET3, COL13A1, POMK, LMNA, HLA-DPB1, TRPV4, TMEM63B, TMEM231,
HNRNPA1, CTLA4, COL25A1, MGME1, ASXL1, DNAAF1, DNAH1, PLAGL1, CFAP300, MCM4, ERGIC1, MOCS3, ORC6, HLA-B, DYM, TSC1, SLC19A3, RILPL1, MFN2, SLC52A2, ALG14, PLOD1, GTPBP3, VMA21, LIPT2,
NDUFB10, GLDN, ITGA3, XYLT1, CHCHD10, TREM2, MARS1, MED11, MT-TL1, SEPTIN9, MTR, PBX1, ERBB4, LARS2, DPM2, NUBPL, MYOD1, ABCA3, BICD2, RNU4ATAC, POGLUT1, BOLA3, RSPH1, BCHE, NUTM2B-AS1,
NDUFB9, POLR1B, SLC30A9, FKTN, COL2A1, OSTM1, PSKH1, LIAS, YWHAZ, UBA1, DSP, CSF2RB, DNAAF5, ABCA12, MT-TS1, PURA, DNAL1, MYL1, FBN1, LYRM7, COL11A1, NAXE, NEK10, MYL2, ACTA1,
ZNF148, GFRA1, CSGALNACT1, MDFIC, IGHMBP2, SARS2, SPG11, PRIM1, CAPNS1, DNAAF6, LRP12, AIFM1, SYNE1, NME8, LTBP1, DMPK, UNC13A, DYNC2H1, LAMA3, TFG, RCC1, PIGA, LAMC2, NPC2, TICAM1,
ALDH1A2, SLC25A4, HRAS, ABCB11, GRM7, IARS2, PRPH, SLC25A20, SEMA3E, SLC26A4, DNM1L, DDC, CNTN1, MT-ND2, G6PC3, ECHS1, AGT, DLL3, TTC12, MMADHC, RAPSN, PAX2, FOXF1, TNNT1, DNMT3B,
PIP5K1C, SEC63, GLI2, FOXI1, COX14, HCK, MTFMT, CACNA1S, PDHA1, HIBCH, ASNS, ZC4H2, RNASEH1, LONP1, FHL1, MT-TE, ACOX1, PTCRA, MTMR14, MAMLD1, CHRNA1, LAMP2, SELENON, TTC21B, PEX11B,
PEX2, MT-ND1, IBA57, DOT1L, ANXA11, POLR1C, GARS1, ENPP1, JAK2, SMCHD1, SLC2A10, SLC27A4, NFU1, EXOSC9, HLA-DPA1, PEX19, NFS1, NEB, SNAP25, NDUFA11, WDR35, PIEZO2, COL12A1, WFS1, ADAMTSL2,
SLC7A7, DRC4, GMPPB, CEP120, DZIP1L, LFNG, KCNJ6, NR1H4, SLC25A24, NDUFAF4, TXNDC15, TPM3, GIPC1, PLEC, SPINK5, KCNE3, PRTN3, PMP22, PLP1, SPEG, INVS, PHYH, TSEN54, SLC25A3, TUFM,
STAC3, CHASERR, CPS1, DNAI2, PEX7, PLOD2, OFD1, AGRN, EMILIN1, TK2, KIT, MAGEL2, CHRNE, CSF2RA, SBDS, PSAP, SFTPB, LAMB3, ALAD, CFAP221, EGR2, NDUFV1, SNUPN, DNAAF11, GMNN,
UBE3B, CANT1, NBN, TNPO3, GLUL, TRAF3, DNAH11, ABCC6, COX7B, SPEF2, MADD, SH3TC2, COX10, DCTN1, HSD3B2, IFNG, IFT80, COX15, MYD88, MYMK, RUNX2, TBCK, MT-TN, FARSB, AGGF1,
ODAD4, GPX4, ODAD3, ZFPM2, FLNC, TCOF1, TSFM, IFT81, NOTCH2NLC, LIFR, MRPS14, CCDC174, RFC4, PIK3CD, DST, DMD, DNAJB13, GDNF, NDUFAF1, DNAAF2, SPOP, TBK1, SRP54, CTSD, HYDIN,
ORAI1, IKZF2, HACD1, DNAJB4, RRM2B, NALCN, FLNB, GLI3, EMD, PEX6, TWNK, DTYMK, CHRNB1, AGK, CFAP298, KNSTRN, ITGA7, LTBP4, GLYCTK, ANG, MCCC1, FGFR2, CDT1, MPV17, ESAM,
SHPK, HADHB, RNASEH2A, PLAA
